Disease: MUSCULAR DYSTROPHY-DYSTROGLYCANOPATHY (CONGENITAL WITH MENTAL RETARDATION), TYPE B, 1
Species: Homo sapiens
Database: DisGeNET, all sources
UMLS: C3150415
Class: Disease or Syndrome

Score 0.3 or more (1):
POMT1

Score 0.1 to 0.3 (5):
- FKTN (fukutin)
- LARGE1 (LARGE xylosyl- and glucuronyltransferase 1)
- B4GAT1 (beta-1,4-glucuronyltransferase 1)
- POMGNT1 (protein O-linked mannose N-acetylglucosaminyltransferase 1 (beta 1,2-))
- FKRP (fukutin related protein)
